Gene list: Rhizomelia
Species: Homo sapiens
Database: Harmonizome dataset DisGeNET Gene-Disease Associations
Description: Disproportionate shortening of the proximal segment of limbs (i.e. the femur and humerus). (Human Phenotype Ontology, HP_0008905)
Link: https://www.disgenet.org/browser/0/1/0/C1866730
Set type: disease
Association: gene-disease associations curated from genetic association studies
Measurement: genetic association by data aggregation from genome-wide association and other genetic association studies

Genes (56):
ACAN, ACP5, AGPS, ALG12, ARCN1, B3GLCT, CEP120, CEP57, CFAP410, CHST3, CILK1, COG1, COL11A1, COL11A2, COL1A1, COL2A1, CREB3L1, CRTAP, DHCR24, DHCR7, EBP, EXTL3, FGFR1, FGFR3, FLNB,
FZD2, GDF5, GNPAT, GPC6, GPX4, GSC, HDAC6, IFT122, IFT43, IFT52, IFT80, INPPL1, KMT2A, KYNU, LBR, MBTPS2, MMP13, MTOR, MYSM1, P3H1, PCYT1A, PEX7, PTH1R, PTHLH, SIK3,
SMC1A, TBX15, TONSL, TRIP11, WDR19, WDR35
